# urethral obstruction

Organism: Homo sapiens
Source: Harmonizome dataset DISEASES Text-mining Gene-Disease Association Evidence Scores
Set type: disease
Association: gene-disease associations from automated text-mining of biomedical literature
Measurement: association by text-mining

Genes (83):
- KLK3 (kallikrein related peptidase 3)
- CASK (calcium/calmodulin dependent serine protein kinase)
- KLHL24 (kelch like family member 24)
- ECI1 (enoyl-CoA delta isomerase 1)
- RDH11 (retinol dehydrogenase 11)
- TRPC4AP (transient receptor potential cation channel subfamily C member 4 associated protein)
- ADRA1A (adrenoceptor alpha 1A)
- SHC4 (SHC adaptor protein 4)
- PCLO (piccolo presynaptic cytomatrix protein)
- SCARF1 (scavenger receptor class F member 1)
- VSIG4 (V-set and immunoglobulin domain containing 4)
- CIAPIN1 (cytokine induced apoptosis inhibitor 1)
- PURA (purine rich element binding protein A)
- FAT4 (FAT atypical cadherin 4)
- CLMP (CXADR like cell adhesion molecule)
- SIRPA (signal regulatory protein alpha)
- IGLV2-14 (immunoglobulin lambda variable 2-14)
- MVD (mevalonate diphosphate decarboxylase)
- MEMO1 (mediator of cell motility 1)
- PTPRF (protein tyrosine phosphatase receptor type F)
- MYL12A (myosin light chain 12A)
- ZBTB48 (zinc finger and BTB domain containing 48)
- NGF (nerve growth factor)
- S1PR3 (sphingosine-1-phosphate receptor 3)
- SGCB (sarcoglycan beta)
- DECR1 (2,4-dienoyl-CoA reductase 1)
- S1PR2 (sphingosine-1-phosphate receptor 2)
- UBR1 (ubiquitin protein ligase E3 component n-recognin 1)
- PCYT1A (phosphate cytidylyltransferase 1A, choline)
- CCN2 (cellular communication network factor 2)
- ZNF135 (zinc finger protein 135)
- MMP25 (matrix metallopeptidase 25)
- ROCK2 (Rho associated coiled-coil containing protein kinase 2)
- PIDD1 (p53-induced death domain protein 1)
- FUS (FUS DNA/RNA binding protein)
- SMAD2 (SMAD family member 2)
- HNMT (histamine N-methyltransferase)
- UBC (ubiquitin C)
- TGFB1 (transforming growth factor beta 1)
- MGAM (maltase-glucoamylase)
- RPS27A (ribosomal protein S27a)
- ANO1 (anoctamin 1)
- GRAP (GRB2 related adaptor protein)
- KCNMA1 (potassium calcium-activated channel subfamily M alpha 1)
- ADD1 (adducin 1)
- NCR3 (natural cytotoxicity triggering receptor 3)
- S1PR1 (sphingosine-1-phosphate receptor 1)
- SMAD7 (SMAD family member 7)
- JPT1 (Jupiter microtubule associated homolog 1)
- UBB (ubiquitin B)
- LIG4 (DNA ligase 4)
- COLQ (collagen like tail subunit of asymmetric acetylcholinesterase)
- COL4A3 (collagen type IV alpha 3 chain)
- OR10K2 (olfactory receptor family 10 subfamily K member 2)
- ATF3 (activating transcription factor 3)
- CCN1 (cellular communication network factor 1)
- SPHK1 (sphingosine kinase 1)
- MC4R (melanocortin 4 receptor)
- UMOD (uromodulin)
- NDUFS7 (NADH:ubiquinone oxidoreductase core subunit S7)
- FECH (ferrochelatase)
- DES (desmin)
- SCN8A (sodium voltage-gated channel alpha subunit 8)
- XRCC3 (X-ray repair cross complementing 3)
- CD1C (CD1c molecule)
- LARS1 (leucyl-tRNA synthetase 1)
- MCM8 (minichromosome maintenance 8 homologous recombination repair factor)
- DDC (dopa decarboxylase)
- NRG1 (neuregulin 1)
- IKBKG (inhibitor of nuclear factor kappa B kinase regulatory subunit gamma)
- SPARC (secreted protein acidic and cysteine rich)
- LCK (LCK proto-oncogene, Src family tyrosine kinase)
- AFP (alpha fetoprotein)
- TTR (transthyretin)
- TAC1 (tachykinin precursor 1)
- F8 (coagulation factor VIII)
- RAD51 (RAD51 recombinase)
- XRCC1 (X-ray repair cross complementing 1)
- APOLD1 (apolipoprotein L domain containing 1)
- CXCR3 (C-X-C motif chemokine receptor 3)
- F3 (coagulation factor III, tissue factor)
- ERCC2 (ERCC excision repair 2, TFIIH core complex helicase subunit)
- AMH (anti-Mullerian hormone)
